Organism: Bos taurus
Source: Gene Ontology annotations
Aspect: cellular component
Evidence codes: IEA electronic annotation; ISS sequence or structural similarity

Genes annotated directly (2):
- HYAL1 (hyaluronidase 1): located in, IEA; ISS
- HAS3 (hyaluronan synthase 3): located in, IEA

GO term: hyaluranon cable
A cable structure, surrounding some cell types (e.g. proximal or bronchial tubular epithelial cells), and composed of hyaluranon (HA), a ubiquitous connective tissue glycosaminoglycan.
Identifier: GO:0036117
Synonyms: HA cable
Parent terms: is a cellular anatomical structure; part of extracellular region
